Organism: Mus musculus
Source: Mouse Genome Informatics, Mammalian Phenotype annotations of single-gene genotypes

Genes whose perturbation gives this phenotype (165):
- Acc: Acc/Acc<+> PMID:3209064
- Ace2: Ace2<tm1Cof>/Ace2<tm1Cof> PMID:32725927
- Acsl5: Acsl5<tm1.1(KOMP)Vlcg>/Acsl5<tm1.1(KOMP)Vlcg>
- Adam17: Adam17<woe>/Adam17<woe> PMID:20194968
- Adcyap1: Adcyap1<tm1Aba>/Adcyap1<tm1Aba> PMID:27345595
- Agap1: Agap1<tm1a(EUCOMM)Wtsi>/Agap1<tm1a(EUCOMM)Wtsi>
- Ahsg: Ahsg<tm1.1(KOMP)Vlcg>/Ahsg<tm1.1(KOMP)Vlcg>
- Alkal2: Alkal2<em1(IMPC)J>/Alkal2<em1(IMPC)J>
- Alm: Alm/Alm<+> PMID:3209064
- Amotl2: Amotl2<em1(IMPC)Mbp>/Amotl2<em1(IMPC)Mbp>
- Apo: Apo/Apo<+> PMID:3209064
- Apoca: Apoca/Apoca<+> PMID:3209064
- Apoe: Apoe<tm3(APOE*4)Mae>/Apoe<tm3(APOE*4)Mae> PMID:18572164
- Aspa: Aspa<tm1b(EUCOMM)Wtsi>/Aspa<tm1b(EUCOMM)Wtsi>
- Asxl1: Asxl1<tm1a(EUCOMM)Wtsi>/Asxl1<+>
- Atp8b1: Atp8b1<em1(IMPC)Tcp>/Atp8b1<em1(IMPC)Tcp>
- Awat2: Awat2<tm1.2Golc>/Awat2<tm1.2Golc> PMID:32851726; Awat2<tm1.2Golc>/Y PMID:32851726
- Barx2 (BarH-like homeobox 2): Barx2<tm1b(EUCOMM)Hmgu>/Barx2<tm1b(EUCOMM)Hmgu>
- Bld: Bld/Bld<+> PMID:5656921
- Bmp4: Bmp4<tm1Blh>/Bmp4<+> PMID:11722794
- Bri3: Bri3<em1(IMPC)Bay>/Bri3<em1(IMPC)Bay>
- Camsap3: Camsap3<tm1a(EUCOMM)Wtsi>/Camsap3<tm1a(EUCOMM)Wtsi>
- Cat4 (dominant cataract 4): Cat4<Apcat1-2>/Cat4<+> PMID:3209064; Cat4<Apcat1-4>/Cat4<+> PMID:1511869; Cat4<Apcat1-3>/Cat4<+> PMID:3209064
- Ccdc178: Ccdc178<tm1b(EUCOMM)Wtsi>/Ccdc178<tm1b(EUCOMM)Wtsi>
- Cdc14b: Cdc14b<tm1.2Pzg>/Cdc14b<tm1.2Pzg> PMID:21262768
- Cdc42: Cdc42<tm1b(EUCOMM)Hmgu>/Cdc42<+>
- Chsy1: Chsy1<em1(IMPC)Mbp>/Chsy1<em1(IMPC)Mbp>
- Cidea: Cidea<tm1b(EUCOMM)Hmgu>/Cidea<tm1b(EUCOMM)Hmgu>
- Cisd2 (CDGSH iron sulfur domain 2): Cisd2<tm1Tfts>/Cisd2<tm1Tfts> PMID:19451219
- Clec5a: Clec5a<em1(IMPC)Mbp>/Clec5a<em1(IMPC)Mbp>
- Col4a1: Col4a1<Svc>/Col4a1<+> PMID:11929848; Col4a1<ENU911>/Col4a1<+> PMID:17179069
- crf21: crf21/crf21 PMID:12955145
- Cstb: Cstb<tm1Rm>/Cstb<tm1Rm> PMID:9806543
- Ctsd: Ctsd<tm1b(EUCOMM)Wtsi>/Ctsd<+>
- Ctsl: Ctsl<nkt>/Ctsl<nkt> PMID:12163394
- Dsc1: Dsc1<tm1Dga>/Dsc1<tm1Dga> PMID:11714727
- Dsc2 (desmocollin 2): Dsc2<tm1e(KOMP)Wtsi>/Dsc2<tm1e(KOMP)Wtsi>
- Eccp: Eccp<1Jrt>/Eccp<1Jrt>; Eccp<1Jrt>/Eccp<+>
- Eda: Eda<Ta-6J>/Y PMID:15972955
- Edaradd: Edaradd<cr>/Edaradd<cr> PMID:24539712
- Eef1d (eukaryotic translation elongation factor 1 delta): Eef1d<em1(IMPC)Mbp>/Eef1d<+>
- Efna5: Efna5<tm1b(EUCOMM)Wtsi>/Efna5<tm1b(EUCOMM)Wtsi>
- Egfr: Egfr<Vel>/Egfr<+> PMID:15020428
- Ehmt1 (euchromatic histone methyltransferase 1): Ehmt1<tm1b(EUCOMM)Hmgu>/Ehmt1<+>
- Elk4: Elk4<tm1a(EUCOMM)Wtsi>/Elk4<tm1a(EUCOMM)Wtsi>
- Elmo3: Elmo3<tm1.1(KOMP)Vlcg>/Elmo3<tm1.1(KOMP)Vlcg>
- Ercc2: Ercc2<tm3Jhjh>/Ercc2<tm3Jhjh> PMID:16904611
- Ey3: Ey3/Ey3<+>
- eyl2: eyl2/eyl2
- eyl5: eyl5/eyl5
- Fam20a: Fam20a<tm1b(KOMP)Wtsi>/Fam20a<tm1b(KOMP)Wtsi>
- Fancf: Fancf<em1(IMPC)J>/Fancf<em1(IMPC)J>
- Fbn2: Fbn2<em1(IMPC)Rbrc>/Fbn2<em1(IMPC)Rbrc>
- Fgf10: Fgf10<tm1b(EUCOMM)Wtsi>/Fgf10<+>
- Fgf20: Fgf20<em1(IMPC)Ccpcz>/Fgf20<em1(IMPC)Ccpcz>
- fh: fh/fh PMID:405279
- Fign: Fign<fi>/Fign<fi>
- Fkbp5: Fkbp5<tm1b(KOMP)Wtsi>/Fkbp5<tm1b(KOMP)Wtsi>
- Fkrp: Fkrp<tm1Itl>/Fkrp<tm1Itl> PMID:20675713
- Fmod: Fmod<tm1Aol>/Fmod<tm1Aol> PMID:12766039
- Foxe3: Foxe3<dyl>/Foxe3<dyl> PMID:109409; Foxe3<em1(IMPC)Mbp>/Foxe3<em1(IMPC)Mbp>
- Fsd2: Fsd2<em1(IMPC)Mbp>/Fsd2<em1(IMPC)Mbp>
- Gabra2: Gabra2<em1(IMPC)H>/Gabra2<em1(IMPC)H>
- Galnt9: Galnt9<em1(IMPC)H>/Galnt9<em1(IMPC)H>
- Gja1: Gja1<M1Jrt>/Gja1<+> PMID:16155213
- Gje1: Gje1<Mhdaaey12>/Gje1<+> PMID:18385072
- Gmppa: Gmppa<em1(IMPC)Tcp>/Gmppa<em1(IMPC)Tcp>
- gp: gp/gp PMID:10818208
- Gpc4: Gpc4<tm2b(EUCOMM)Wtsi>/Y
- Grip1: Grip1<eb>/Grip1<eb> PMID:10974668
- Gsdma3: Gsdma3<Dfl>/Gsdma3<+> PMID:12164921; Gsdma3<Bsk>/Gsdma3<+>; Gsdma3<Bsk>/Gsdma3<Bsk>; 5 more
- Hbs1l: Hbs1l<tm1a(KOMP)Wtsi>/Hbs1l<tm1a(KOMP)Wtsi>
- Hip1: Hip1<em1(IMPC)Hmgu>/Hip1<em1(IMPC)Hmgu>
- Id3: Id3<em1(IMPC)Mbp>/Id3<em1(IMPC)Mbp>
- Idc: Idc/Idc<+> PMID:3209064
- Ikzf2 (IKAROS family zinc finger 2): Ikzf2<mpc173H>/Ikzf2<mpc173H> PMID:27534441
- Inhbb: Inhbb<tm1Jae>/Inhbb<tm1Jae> PMID:8125256; Inhbb<tm1Grid>/Inhbb<tm1Grid> PMID:7947320; Inhbb<tm1b(EUCOMM)Hmgu>/Inhbb<tm1b(EUCOMM)Hmgu>
- Ints15: Ints15<em1Takas>/Ints15<em1Takas> PMID:36851842; Ints15<em2Takas>/Ints15<+> PMID:36851842
- Itpr3 (inositol 1,4,5-triphosphate receptor 3): Itpr3<em1(IMPC)Mbp>/Itpr3<em1(IMPC)Mbp>
- Jag1: Jag1<tm1Grid>/Jag1<+> PMID:10196361
- Kat14: Kat14<tm1a(KOMP)Wtsi>/Kat14<tm1a(KOMP)Wtsi> PMID:20808945; Kat14<tm1a(KOMP)Wtsi>/Kat14<tm1a(KOMP)Wtsi>; Kat14<tm1a(KOMP)Wtsi>/Kat14<tm1a(KOMP)Wtsi> PMID:24652767
- Klhdc2: Klhdc2<tm1a(EUCOMM)Hmgu>/Klhdc2<+>
- Klhl20 (kelch-like 20): Klhl20<Gt(XF202)Byg>/Klhl20<Gt(XF202)Byg> PMID:22511632
- Krt34: Krt34<em1(IMPC)Ccpcz>/Krt34<em1(IMPC)Ccpcz>
- Krt80 (keratin 80): Krt80<em1(IMPC)J>/Krt80<em1(IMPC)J>
- Lama4: Lama4<tm1.1(KOMP)Vlcg>/Lama4<tm1.1(KOMP)Vlcg>
- Lgr4: Lgr4<Gt(LST020)Byg>/Lgr4<Gt(LST020)Byg> PMID:18424556
- Lhfpl2: Lhfpl2<vgim>/Lhfpl2<vgim> PMID:26964900
- Limk2: Limk2<whe>/Limk2<whe>
- Lmx1b: Lmx1b<Icst>/Lmx1b<+> PMID:11929848
- Lum: Lum<tm1Chak>/Lum<tm1Chak> PMID:11006226; Lum<tm1Wwk>/Lum<tm1Wwk> PMID:10644720; Lum<tm1Wwk>/Lum<tm1Wwk> PMID:17911102
- Map3k1: Map3k1<Ga>/Map3k1<Ga> PMID:15607429; Map3k1<tm1Yxia>/Map3k1<tm1Yxia> PMID:21862560
- Mcph1: Mcph1<tm1a(EUCOMM)Wtsi>/Mcph1<tm1a(EUCOMM)Wtsi>; Mcph1<tm1a(EUCOMM)Wtsi>/Mcph1<tm1a(EUCOMM)Wtsi> PMID:24652767
- Msx2: Msx2<tm1Rilm>/Msx2<tm1Rilm> PMID:22503753
- Muc5ac: Muc5ac<tm1.1Evns>/Muc5ac<tm1.1Evns> PMID:23272068
- Myo10: Myo10<m1J>/Myo10<m1J>; Myo10<tm2(KOMP)Wtsi>/Myo10<tm2(KOMP)Wtsi>
- Nadsyn1: Nadsyn1<tm1b(KOMP)Wtsi>/Nadsyn1<tm1b(KOMP)Wtsi>
- Neurod2: Neurod2<em1(IMPC)Hmgu>/Neurod2<em1(IMPC)Hmgu>
- Ngp: Ngp<tm1b(KOMP)Wtsi>/Ngp<tm1b(KOMP)Wtsi>
- Nmral1: Nmral1<tm1.1(KOMP)Vlcg>/Nmral1<tm1.1(KOMP)Vlcg>
- Ntrk1: Ntrk1<tm1Bbd>/Ntrk1<tm1Bbd> PMID:8145823
- Nup62cl: Nup62cl<em1(IMPC)J>/Y
- oe: oe/oe
- Pax6: Pax6<Coop>/Pax6<+> PMID:11062307; Pax6<1Jrt>/Pax6<+>; Pax6<3Neu>/Pax6<+> PMID:6877261; 5 more
- Pcdh18: Pcdh18<tm1.1(KOMP)Vlcg>/Pcdh18<tm1.1(KOMP)Vlcg>
- Pcs1: Pcs1/Pcs1<+> PMID:3209064
- Pcsk6: Pcsk6<em1(IMPC)J>/Pcsk6<em1(IMPC)J>
- Pfn1: Pfn1<tm1a(EUCOMM)Wtsi>/Pfn1<+>
- Phgdh (3-phosphoglycerate dehydrogenase): Phgdh<tm1b(KOMP)Wtsi>/Phgdh<+>
- Pitx2: Pitx2<tm1b(EUCOMM)Wtsi>/Pitx2<+>; Pitx2<egl1>/Pitx2<egl1>
- Pld4: Pld4<em1(IMPC)Mbp>/Pld4<em1(IMPC)Mbp>
- Ppip5k2: Ppip5k2<tm1b(EUCOMM)Wtsi>/Ppip5k2<tm1b(EUCOMM)Wtsi> PMID:38869368; Ppip5k2<tm1b(EUCOMM)Wtsi>/Ppip5k2<+> PMID:38869368; Ppip5k2<em1Yul>/Ppip5k2<em1Yul> PMID:38869368; 3 more
- Ppp1r13l (protein phosphatase 1, regulatory subunit 13 like): Ppp1r13l<woe2>/Ppp1r13l<woe2> PMID:22928477
- Prmt3: Prmt3<tm1a(EUCOMM)Wtsi>/Prmt3<tm1a(EUCOMM)Wtsi> PMID:24652767
- Psmg1: Psmg1<tm1b(KOMP)Wtsi>/Psmg1<+>
- Ptma: Ptma<tm1.1(KOMP)Vlcg>/Ptma<+>
- Pxdn (peroxidasin): Pxdn<mhdakta048>/Pxdn<mhdakta048> PMID:24895407; Pxdn<em1(IMPC)J>/Pxdn<em1(IMPC)J>
- Rab19: Rab19<tm1b(EUCOMM)Hmgu>/Rab19<tm1b(EUCOMM)Hmgu>
- Rarb (retinoic acid receptor, beta): Rarb<em1(IMPC)Kmpc>/Rarb<em1(IMPC)Kmpc>
- Rfxap: Rfxap<em1(IMPC)J>/Rfxap<em1(IMPC)J>
- Rgs2: Rgs2<em1(IMPC)H>/Rgs2<em1(IMPC)H>
- Rgsc1159: Rgsc1159/Rgsc1159<+>
- Rgsc1371: Rgsc1371/Rgsc1371<+>
- Rgsc1465: Rgsc1465/Rgsc1465<+>
- Rgsc657: Rgsc657/Rgsc657<+>
- Rgsc834: Rgsc834/Rgsc834<+>
- Rgsc976: Rgsc976/Rgsc976<+>
- Ric8b: Ric8b<tm1b(EUCOMM)Hmgu>/Ric8b<+>
- Rnf168: Rnf168<em1(IMPC)H>/Rnf168<em1(IMPC)H>
- Rnf19b: Rnf19b<em1(IMPC)Ccpcz>/Rnf19b<+>
- Rxra: Rxra<pke>/Rxra<pke> PMID:16259011
- Serpinb9: Serpinb9<em1(IMPC)Ccpcz>/Serpinb9<em1(IMPC)Ccpcz>
- Sgsh: Sgsh<mps3a>/Sgsh<mps3a> PMID:10561464
- Sh3pxd2b: Sh3pxd2b<nee>/Sh3pxd2b<nee> PMID:19669234; Sh3pxd2b<Gt(GST_1527_E5)Lex>/Sh3pxd2b<Gt(GST_1527_E5)Lex> PMID:20137777
- Shroom4: Shroom4<tm1.1(NCOM)Mfgc>/Y
- Slc26a9: Slc26a9<em1(IMPC)Mbp>/Slc26a9<+>
- Slc30a4: Slc30a4<lm>/Slc30a4<lm> PMID:6512240
- Slc4a11 (solute carrier family 4, sodium bicarbonate transporter-like, member 11): Slc4a11<tm1.1Jrcy>/Slc4a11<tm1.1Jrcy> PMID:23813972
- Slc4a4: Slc4a4<tm1.1Slin>/Slc4a4<tm1.1Slin> PMID:21228764
- Slx4 (SLX4 structure-specific endonuclease subunit): Slx4<tm1a(EUCOMM)Wtsi>/Slx4<tm1a(EUCOMM)Wtsi> PMID:21240276; Slx4<tm1a(EUCOMM)Wtsi>/Slx4<tm1a(EUCOMM)Wtsi>
- Spns2: Spns2<tm1b(KOMP)Wtsi>/Spns2<tm1b(KOMP)Wtsi>; Spns2<tm1a(KOMP)Wtsi>/Spns2<tm1a(KOMP)Wtsi>; Spns2<tm1a(KOMP)Wtsi>/Spns2<tm1a(KOMP)Wtsi> PMID:24652767
- Sprr1a: Sprr1a<em1(IMPC)J>/Sprr1a<em1(IMPC)J>
- Spry4: Spry4<tm1b(KOMP)Mbp>/Spry4<tm1b(KOMP)Mbp>
- Stat4: Stat4<em1(IMPC)Mbp>/Stat4<em1(IMPC)Mbp>
- Stk35: Stk35<tm1Kll>/Stk35<tm1Kll> PMID:29970477; Stk35<em1(IMPC)J>/Stk35<em1(IMPC)J>
- Stra6l: Stra6l<tm1b(KOMP)Wtsi>/Stra6l<tm1b(KOMP)Wtsi>
- Tcf23: Tcf23<em1Hoi>/Tcf23<em1Hoi> PMID:39014976
- Tcf7l1: Tcf7l1<tm1a(EUCOMM)Wtsi>/Tcf7l1<+>
- Tcra-J: Tcra-J<tm1Tgi>/Tcra-J<tm1Tgi> PMID:18172081
- Tenm4: Tenm4<em1(IMPC)Tcp>/Tenm4<em1(IMPC)Tcp>
- Tgfa: Tgfa<wa1>/Tgfa<wa1> PMID:13358719
- Tgfbi: Tgfbi<em1Yaou>/Tgfbi<em1Yaou> PMID:32029872; Tgfbi<em1Yaou>/Tgfbi<+> PMID:32029872
- Thpo: Thpo<tm1.1(KOMP)Vlcg>/Thpo<tm1.1(KOMP)Vlcg>
- Tim: Tim<T(4;17)3Lws>/Tim<+> PMID:2320026
- Tmco1: Tmco1<em1(IMPC)J>/Tmco1<+>
- Tnfrsf11b: Tnfrsf11b<em1(IMPC)Mbp>/Tnfrsf11b<em1(IMPC)Mbp>
- Topors (topoisomerase I binding, arginine/serine-rich): Topors<em1(IMPC)J>/Topors<em1(IMPC)J>
- Trim2: Trim2<em1(IMPC)Bay>/Trim2<em1(IMPC)Bay>
- Trim33: Trim33<em1(IMPC)Tcp>/Trim33<+>
- Trim39: Trim39<tm1b(EUCOMM)Hmgu>/Trim39<tm1b(EUCOMM)Hmgu>
- U2af1: U2af1<em1(IMPC)J>/U2af1<+>
- Vwa5a: Vwa5a<em1(IMPC)J>/Vwa5a<em1(IMPC)J>
- Xpa: Xpa<tm1Hvs>/Xpa<tm1Hvs> PMID:16904611
- Zbtb16: Zbtb16<em1(IMPC)Mbp>/Zbtb16<em1(IMPC)Mbp>
- Zdhhc23: Zdhhc23<tm1.1(KOMP)Vlcg>/Zdhhc23<tm1.1(KOMP)Vlcg>

Further genes annotated to more specific terms (10):
- Aurka (aurora kinase A)
- Ceacam16 (CEA cell adhesion molecule 16)
- Epb41l1 (erythrocyte membrane protein band 4.1 like 1)
- Esyt1 (extended synaptotagmin-like protein 1)
- Foxo3 (forkhead box O3)
- Ing5 (inhibitor of growth family, member 5)
- Kctd1 (potassium channel tetramerisation domain containing 1)
- Rad54l (RAD54 like (S. cerevisiae))
- Scamp2 (secretory carrier membrane protein 2)
- Setd6 (SET domain containing 6)

Phenotype: cornea opacity
complete or partial clouding of the cornea
Identifier: MP:0001314
Synonyms: corneal opacity; tunica cornea opacity
Parent terms: is a abnormal cornea morphology
Child terms with annotated genes: sclerocornea (12)
